# Takayasu Arteritis

Organism: Homo sapiens
Source: Harmonizome dataset DisGeNET Gene-Disease Associations
Set type: disease
Association: gene-disease associations curated from genetic association studies
Measurement: genetic association by data aggregation from genome-wide association and other genetic association studies

Genes (129):
NFKBIL1 MSH5 F5 LAMP2 TRG MLX HLA-DPA1 TNFSF9 MTHFR HMGB1 MICA IL2 ALB MYD88 TMSB10 IL12RB1 TNXB S100A12 ACR FSTL3 SMUG1 HLA-DPB1 SNCA LYPD4 HLA-DOA
MICB S100A8 PTK2B FGF13 ABCC8 LILRB3 RIPPLY2 ANGPT1 NOS2 RBM45 PRRC2A TUBA1C PCSK5 ADA CCL5 IL1B RPS9 HLA-DQA1 IL12B HSPA4 IL1RN SEMA6A TNF SERPINE1 CHI3L1
IL23A TIMP1 RPL17-C18orf32 PTPN22 MEF2A IFNA1 GCA IL1A CRP IL6 FRMD4A FN1 EHMT2 CYP21A2 PDCD1 DDR1 IFNG FCGR2A LEP VEGFA IL12RB2 ESR1 AGER CCL2 IL23R
IL17A TRD MMP2 EEFSEC IFNA13 TNFSF13 HLA-DRB1 IL4 ATF6B IL12A CXCL8 STAT3 FCGR3A MTOR MMP3 HSPD1 PTX3 ABCC11 ITGA2B MOK TPI1 VCAM1 TLR4 TNFRSF1B PON1
MPO HLA-A HLA-B CXCL1 COL18A1 SGTB FGF2 JAK2 EGR1 HDAC9 ADA2 ANP32B SPATA2 IL17F IL6R CXCL10 ITGB3 MMP9 SAPCD1 RPL17 HLA-DOB SELP PSORS1C1 NAAA NOD2
CD59 PF4 IL10 KLHL33

Link: https://www.disgenet.org/browser/0/1/0/C0039263
